# STAT3

Organism: Homo sapiens
Source: Harmonizome dataset Pathway Commons Protein-Protein Interactions
Set type: interacting protein
Association: protein-protein associations from low-throughput or high-throughput protein-protein interaction data
Measurement: association by data aggregation

signal transducer and activator of transcription 3 (acute-phase response factor). The protein encoded by this gene is a member of the STAT protein family. In response to cytokines and growth factors, STAT family members are phosphorylated by the receptor associated kinases, and then form homo- or heterodimers that translocate to the cell nucleus where they act as transcription activators. This protein is activated through phosphorylation in response to various cytokines and growth factors including IFNs, EGF, IL5, IL6, HGF, LIF and BMP2. This protein mediates the expression of a variety of genes in response to cell stimuli, and thus plays a key role in many cellular processes such as cell growth and apoptosis. The small GTPase Rac1 has been shown to bind and regulate the activity of this protein. PIAS3 protein is a specific inhibitor of this protein. Three alternatively spliced transcript variants encoding distinct isoforms have been described. [provided by RefSeq, Jul 2008] (NCBI Entrez Gene Database, 6774)

Genes (1974):
A2M AARS1 ABCD1 ABCF1 ABCF3 ABHD12 ABI1 ABR ACACA ACAP2 ACLY ACOT11 ACOT8 ACSF2 ACSL4 ACSS2 ACTA2 ACTB ACTG1 ACTG2 ACTL6A ACTN1 ACTN2 ACTN3 ACTN4
ACTR1A ACTR2 ADAM10 ADK ADNP ADRB2 ADRM1 AFG2A AFG3L2 AGK AGPAT5 AGR2 AHCY AHNAK AIDA AIFM1 AIMP1 AKAP8 AKAP8L AKT1 AKT1S1 AKT2 AKT3 ALAD ALDH18A1
ALDH1L2 ALDH2 ALG1 ALK ALYREF AMBP ANAPC1 ANAPC2 ANAPC7 ANKFY1 ANKRD11 ANLN ANPEP ANXA1 ANXA11 ANXA2 ANXA3 ANXA4 ANXA5 ANXA6 ANXA7 ANXA9 AP1B1 AP1G1 AP1M2
AP1S1 AP2A1 AP2A2 AP2B1 AP2M1 AP3B1 AP3D1 AP3M1 AP3S1 APEH APEX1 APPL2 AR ARAF ARAP1 ARAP3 ARCN1 ARF1 ARF4 ARF6 ARFGEF1 ARFGEF2 ARFIP1 ARFIP2 ARFRP1
ARGLU1 ARHGAP1 ARHGAP17 ARHGAP18 ARHGAP35 ARHGAP4 ARHGAP8 ARHGAP9 ARHGDIB ARHGEF1 ARHGEF10L ARHGEF2 ARHGEF26 ARHGEF7 ARID1A ARID1B ARL1 ARL15 ARL2 ARL5A ARL6IP1 ARL8A ARL8B ARRB1 ASAH1
ASPH ASPSCR1 ASXL1 ATAD1 ATAD3A ATAD3C ATG3 ATG5 ATG7 ATL3 ATM ATP1A1 ATP1A2 ATP1A3 ATP1A4 ATP1B3 ATP2A1 ATP2A2 ATP2A3 ATP2B1 ATP2B2 ATP2B3 ATP2B4 ATP4A ATP5F1A
ATP5F1B ATP5F1C ATP5F1D ATP5MF ATP5MG ATP5MK ATP5PB ATP5PD ATP5PF ATP5PO ATP6V0C ATP6V0D1 ATP6V1A ATP6V1B2 ATP6V1C1 ATP6V1C2 ATP6V1D ATP6V1E1 ATP6V1G1 ATP6V1H ATR ATXN10 ATXN2L AUP1 AURKB
BABAM2 BAG2 BAG6 BAIAP2 BAX BAZ1A BAZ1B BCAP29 BCAP31 BCAR1 BCAR3 BCAS2 BCCIP BCKDK BCL3 BCLAF1 BDNF BET1 BHLHE40 BICD1 BID BIN1 BLK BLOC1S1 BLOC1S2
BLOC1S4 BLOC1S5 BLOC1S6 BMX BNIP1 BPNT1 BRCA1 BRD2 BRD4 BRD7 BRD8 BSG BTAF1 BUB1 BUB1B BUB3 BZW1 BZW2 C11orf58 C1QBP C3 CAB39 CACYBP CAD CADPS2
CALM1 CALR CAMK2D CAND1 CANX CAP1 CAPG CAPN1 CAPN2 CAPNS1 CAPZA1 CAPZA2 CAPZB CARD10 CARD9 CARS1 CASK CASP3 CAT CAV1 CBL CBLB CBS CCDC124 CCDC22
CCDC47 CCDC50 CCDC85C CCNB1 CCND1 CCR1 CCR5 CCT2 CCT3 CCT4 CCT5 CCT6A CCT7 CCT8 CD44 CD9 CDC16 CDC20 CDC23 CDC27 CDC37 CDC42 CDC42BPB CDC42BPG CDC42EP1
CDC42SE2 CDC5L CDC73 CDCP1 CDIPT CDK1 CDK11A CDK13 CDK4 CDK5 CDK9 CDKN1A CDKN2AIP CEBPB CENPF CENPV CEP120 CEP43 CEPT1 CES2 CFL1 CHCHD3 CHCHD6 CHD1L CHD3
CHD4 CHD8 CHEK1 CHERP CHI3L1 CHMP1A CHMP1B CHMP2A CHMP5 CHMP6 CHP1 CIB1 CISD2 CKAP4 CKAP5 CLASP1 CLASP2 CLCN7 CLGN CLINT1 CLN5 CLN6 CLPB CLPP CLPX
CLTA CLTC CLTCL1 CNN2 CNOT1 CNOT10 CNOT11 CNOT12 CNOT3 CNPY3 COASY COG1 COG3 COG4 COG5 COG6 COLGALT1 COMMD3 COPA COPB1 COPB2 COPE COPG1 COPG2 COPS2
COPS3 COPS4 COPS5 COPS6 COPS7A COPS7B COPS8 COPZ1 CORO1A CORO7 COX17 COX4I1 COX5A COX6C COXFA4 CPLX1 CPNE1 CPNE3 CPSF2 CPSF3 CPSF6 CPSF7 CPT1A CPT2 CREBBP
CSDE1 CSE1L CSF2 CSF2RA CSF2RB CSF3R CSNK1A1 CSNK1D CSNK2A2 CSTF3 CTNNA1 CTNNB1 CTNND1 CTPS1 CTPS2 CTR9 CTSA CUL1 CUL2 CUL3 CUL4A CUL4B CUX1 CWC15 CXCL12
CXCR4 CYB5B CYB5R3 CYFIP1 CYFIP2 CYRIA CYRIB DAD1 DARS1 DAXX DCTN2 DCTN3 DDB1 DDOST DDX17 DDX19A DDX19B DDX39A DDX39B DDX3X DDX41 DDX42 DDX47 DDX5 DDX6
DEPDC7 DGKK DGKQ DGKZ DHCR24 DHCR7 DHRS7 DHRS7B DHX15 DHX9 DIAPH1 DIDO1 DIRAS3 DLST DMAP1 DNAAF5 DNAJA1 DNAJA2 DNAJA3 DNAJA4 DNAJB1 DNAJB11 DNAJC11 DNAJC7 DNAJC9
DNM1 DNM1L DNM2 DNM3 DNMBP DNMT1 DOCK1 DOCK5 DOCK6 DOCK8 DOP1B DPM1 DPYSL2 DRG1 DSP DST DSTN DTNBP1 DTYMK DUSP3 DYNC1H1 DYNC1I2 DYNC1LI1 DYNC1LI2 DYNLL1
DYNLRB1 E2F1 E2F4 E2F5 EBI3 ECH1 ECHS1 ECPAS ECSIT ECT2 EDC4 EEF1A1 EEF1B2 EEF1D EEF1G EEF2 EFHD2 EFNB1 EFTUD2 EGF EGFR EHD1 EHD4 EHMT1 EIF2AK2
EIF2B1 EIF2B2 EIF2B3 EIF2B4 EIF2B5 EIF2D EIF2S1 EIF2S3 EIF3B EIF3D EIF3F EIF3G EIF3H EIF3I EIF4A1 EIF4A2 EIF4A3 EIF4B EIF4G1 EIF4G2 EIF4G3 EIF5B ELAVL1 ELF2 ELMO1
ELMO2 ELMO3 ELOB ELOC ELP1 ELP2 EMD ENAH ENO1 EP300 EPB41L2 EPB41L3 EPB41L5 EPHA1 EPHA2 EPHA3 EPHA5 EPHB2 EPHB3 EPHB4 EPHX1 EPPK1 EPRS1 EPS8 EPS8L2
EPS8L3 ERAL1 ERBB2 ERBB3 ERBIN ERCC1 ERCC6L ERGIC1 ERGIC2 ERGIC3 ERLIN1 ERLIN2 ERP44 ERRFI1 ESR1 ESYT1 ESYT2 ETF1 ETV6 EWSR1 EXOC1 EXOC2 EXOC3 EXOC4 EXOC5
EXOC6 EXOC7 EXOC8 EXOSC10 EXPH5 EZH2 EZR FAF1 FAF2 FAM162A FAM186B FANCD2 FANCI FAR1 FASN FASTKD4 FDFT1 FEN1 FER FERMT1 FES FGD3 FGD4 FGFR1 FGFR2
FGFR3 FGFR4 FGR FHL2 FHOD1 FIG4 FKBP8 FLII FLNA FLNB FLNC FLOT1 FLT1 FN3K FNBP1L FNTB FOXK1 FOXK2 FOXM1 FRK FRMPD3 FUBP1 FUS FYN G6PD
GAA GADD45GIP1 GAK GALC GALK1 GANAB GAPDH GAPVD1 GARS1 GART GATA1 GATA2 GATAD2A GBA1 GBF1 GCDH GCN1 GDI1 GDI2 GEMIN4 GEMIN6 GFPT1 GFPT2 GH1 GH2
GHR GID8 GIGYF1 GIGYF2 GLMN GLUD1 GLYR1 GM2A GMPS GNA11 GNA12 GNA13 GNAI1 GNAI2 GNAI3 GNAL GNAO1 GNAQ GNAS GNAT3 GNB1 GNB2 GNB3 GNE GNL3
GOLGA7 GOLGB1 GOLIM4 GOLPH3 GOLPH3L GOLT1B GOPC GOSR1 GOSR2 GPA33 GPN1 GPRC5A GPS2 GRB2 GRIPAP1 GRK2 GRK3 GRTP1 GSDME GSK3B GTF2I GTF3C1 GTF3C2 GTF3C3 GTF3C5
GTF3C6 GTPBP1 GULP1 H1-4 H2BC7 HACD3 HADHA HADHB HARS1 HAT1 HAUS1 HAUS3 HAUS7 HAX1 HBS1L HCFC1 HCK HDAC1 HDAC2 HDAC3 HDLBP HEATR1 HEATR3 HELLS HES1
HES5 HGS HIC1 HIC2 HIF1A HIGD1A HIP1 HIP1R HIRA HIVEP1 HLA-A HLA-B HLA-C HLTF HM13 HMGB1 HNF1A HNRNPA2B1 HNRNPC HNRNPD HNRNPDL HNRNPF HNRNPH1 HNRNPK HNRNPM
HNRNPR HNRNPU HOOK1 HOOK2 HOXC11 HRAS HSD17B12 HSP90AA1 HSP90AA2P HSP90AA4P HSP90AB1 HSP90AB2P HSP90AB4P HSP90B1 HSPA12A HSPA1B HSPA4 HSPA4L HSPA5 HSPA6 HSPA8 HSPA9 HSPB1 HSPBP1 HSPD1
HSPH1 HTT HUWE1 HYOU1 IARS1 IDH1 IDH2 IFIH1 IFNAR1 IFNAR2 IGF1R IKBIP IKBKB IKBKG IL12A IL12B IL12RB1 IL12RB2 IL1RAP IL2 IL22RA1 IL23A IL23R IL27 IL27RA
IL2RA IL2RB IL2RG IL6 IL6R IL6ST IL7R ILF2 ILF3 ILK ILKAP IMMT IMPDH2 INSL6 INTS1 INTS3 INTS6 INTS8 IPCEF1 IPO4 IPO5 IPO7 IPO8 IPO9 IQGAP1
IQGAP2 IQGAP3 IRAK1 IRAK2 IRAK4 IRF7 IRF9 IRS4 IST1 ITGB2 ITK ITPK1 ITPR3 IVNS1ABP JAK1 JAK2 JAK3 JUN KANSL1 KARS1 KAT5 KCTD12 KDELR2 KDM1A KHDRBS1
KHSRP KIF11 KIF1A KIF20B KIF21A KIF2A KIF2C KIF4A KIF5A KIF5B KIF5C KIFC1 KIT KITLG KLC1 KLC2 KLC4 KNL1 KNTC1 KPNA1 KPNA2 KPNA6 KPNB1 KRT1 KRT14
KRT17 KRT18 KRT5 KRT6A KRT74 KRTCAP2 KTN1 LAGE3 LAMB2 LAMP1 LAMP2 LAMTOR3 LANCL1 LAP3 LARS1 LAS1L LASP1 LCK LCP1 LDHA LEMD3 LENG9 LEP LEPR LETM1
LGALS4 LGMN LGR5 LIMS1 LIN7C LMAN1 LMAN2 LMNA LMNB1 LMO4 LMO7 LPCAT1 LPCAT2 LRBA LRCH4 LRP10 LRPPRC LRRC1 LRRC40 LRRC59 LRRC8C LRWD1 LSG1 LTN1 LUC7L2
LYN LYPLAL1 LZTR1 M6PR MACF1 MAD1L1 MAD2L1 MAGED1 MAGED2 MAGEE2 MAIP1 MAP1S MAP2K1 MAP2K2 MAP2K3 MAP2K4 MAP2K7 MAP3K1 MAP3K13 MAP3K5 MAP3K7 MAP7 MAPK1 MAPK10 MAPK11
MAPK12 MAPK13 MAPK14 MAPK15 MAPK3 MAPK6 MAPK7 MAPK8 MAPK8IP3 MAPK9 MAPKAPK2 MAPKAPK3 MAPRE1 MARK1 MARK2 MARS1 MAT2A MATR3 MBD3 MCM2 MCM4 MCM6 MDN1 MED12 MED12L
MED16 MED4 MELK MEP1B MET MGME1 MICOS13 MINPP1 MLF2 MLLT11 MMS19 MOB1B MOGS MON2 MORC4 MOSPD2 MPP2 MRAS MRE11 MROH1 MRPS31 MSH2 MSH6 MSN MTA1
MTA2 MTA3 MTHFD2 MTIF2 MTOR MTREX MVB12A MVP MX1 MYBBP1A MYH11 MYH14 MYH9 MYL12B MYL6 MYL6B MYLK MYO15B MYO1B MYO1C MYO1E MYO1F MYO6 MYO7B MYOD1
MYOF NAAA NACC1 NADSYN1 NAGLU NAP1L1 NAPA NAPG NAT10 NBN NCAPD2 NCAPG NCAPH NCKAP1 NCKAP1L NCOA1 NCOR1 NCSTN NDC80 NDUFA13 NDUFA5 NDUFA8 NDUFAF3 NDUFAF4 NDUFS1
NDUFS3 NDUFS7 NEDD1 NEDD4 NEK6 NEK9 NELFB NEU1 NF1 NF2 NFKB1 NFKB2 NFKBIA NFKBIZ NGF NIBAN1 NIBAN2 NIF3L1 NIPBL NIPSNAP1 NKIRAS2 NLK NMI NOMO1 NOMO3
NONO NPM1 NR3C1 NR4A1 NRAS NRBP1 NRDC NRG1 NSF NSMCE3 NSUN5 NTF3 NTF4 NTPCR NTRK1 NTRK2 NTRK3 NUCLEOLIN NUDC NUDT21 NUF2 NUP107 NUP155 NUP205 NUP50
NUP93 OGDH OGDHL OLA1 OPLAH ORC2 ORC3 OSBP OSBPL10 OSBPL11 OSBPL3 OSBPL8 OSGEP OTULINL OXSR1 PABPC1 PABPC3 PABPC4 PACSIN2 PAICS PAK4 PARP1 PARVA PARVB PCBD2
PCBP1 PCBP2 PCNA PCNT PCTP PCYOX1 PDCD4 PDCD6 PDCD6IP PDGFB PDGFRA PDGFRB PDHA1 PDHB PDIA3 PDIA6 PDLIM5 PDLIM7 PDS5A PDS5B PDX1 PDXK PDZD8 PELO PELP1
PEX19 PFKFB2 PFKL PFKM PFKP PGAM5 PGR PGRMC1 PGRMC2 PHB1 PHB2 PHGDH PHLDA2 PHLDA3 PI4KA PIAS1 PIAS2 PIAS3 PICALM PICK1 PIK3C2B PIK3CA PIK3R1 PIK3R2 PIK3R4
PIM1 PIN1 PIP4K2C PITPNA PITPNB PITPNM1 PKM PKN2 PKP2 PLA2G4A PLA2G4B PLAA PLCB2 PLCD3 PLCG1 PLEC PLEK2 PLEKHA1 PLEKHA2 PLEKHA5 PLEKHA7 PLEKHF2 PLEKHG3 PLEKHH1 PLIN3
PLK1 PLOD1 PLRG1 PLS1 PLS3 PMF1 PML PNKD PNN POLD1 POLDIP2 POLR1C POLR2H POLR3D POLR3E PPA2 PPFIA1 PPIA PPIB PPM1A PPM1B PPM1D PPP1CA PPP1CB PPP1CC
PPP1R7 PPP1R9B PPP2CA PPP2CB PPP2R1A PPP2R1B PPP2R2A PPP2R5C PPP2R5E PPP4R3A PPP5C PPP6C PPP6R3 PPT1 PRAF2 PRCC PRDX1 PRKAA1 PRKAB1 PRKACA PRKACB PRKAG1 PRKAR2A PRKCA PRKCB
PRKCD PRKCE PRKCG PRKCH PRKCI PRKCQ PRKCZ PRKD1 PRKD2 PRKD3 PRKDC PRMT1 PRMT5 PRP4K PRPF19 PRPF3 PRPF6 PRPF8 PRPS2 PRR4 PSAP PSEN1 PSMC1 PSMC2 PSMC3
PSMC4 PSMC5 PSMC6 PSMD1 PSMD11 PSMD12 PSMD13 PSMD14 PSMD2 PSMD3 PSMD6 PSMD7 PSMG3 PSTPIP2 PTBP1 PTBP2 PTBP3 PTER PTK2 PTK2B PTMA PTP4A1 PTPN1 PTPN11 PTPN2
PTPN6 PTPN9 PTPRC PTPRK PTPRT PTRH2 PUM1 PUS7 PXN PYGB QARS RAB10 RAB11A RAB11B RAB13 RAB14 RAB17 RAB18 RAB19 RAB1A RAB1B RAB20 RAB21 RAB23 RAB25
RAB2A RAB33B RAB35 RAB3GAP1 RAB3GAP2 RAB43 RAB5A RAB5B RAB5C RAB6A RAB7A RAB8A RAB9A RABAC1 RABEP1 RABL2A RABL3 RABL6 RAC1 RAC2 RACGAP1 RACK1 RAD17 RAD18 RAD23A
RAD50 RALA RALB RALY RAN RANBP1 RANBP17 RANBP2 RANBP9 RANGAP1 RAP1A RAP1GDS1 RAP2B RAPGEF4 RARS1 RASL11A RAVER1 RB1 RBBP4 RBBP5 RBBP7 RBM17 RBM39 RBM4 RBM45
RBM7 RBM8A RBMX RBX1 RCC2 RCN2 RCOR1 RELA REPS1 RET RFC2 RFC3 RFC4 RFC5 RFT1 RFX1 RFX5 RHBDD2 RHEB RHOA RHOF RHOG RHOT1 RHOT2 RIC8A
RIF1 RIMS1 RIN1 RINT1 RMND1 RNF130 RNF17 RNF32-DT RNH1 RNPEP ROCK1 ROCK2 RPA2 RPL11 RPL12 RPL13 RPL15 RPL17 RPL18 RPL19 RPL21 RPL22 RPL23 RPL23A RPL24
RPL26 RPL27 RPL29 RPL3 RPL31 RPL35 RPL36 RPL4 RPL5 RPL6 RPL7 RPL8 RPLP0 RPLP1 RPLP2 RPN1 RPN2 RPS13 RPS14 RPS27 RPS28 RPS3A RPS4X RPS6 RPS6KA1
RPS6KA2 RPS6KA3 RPS6KA4 RPS6KA5 RPS6KB2 RPS7 RPS9 RPSA RPTOR RRAS RRAS2 RRM1 RSF1 RSU1 RTCB RTN3 RUFY1 RUNX2 RUVBL1 RUVBL2 RXRB S100A11 SACM1L SAMHD1 SAR1A
SART1 SART3 SCAF11 SCAF8 SCAMP1 SCAMP2 SCAMP3 SCAMP4 SCARB2 SCCPDH SCFD1 SCFD2 SCO2 SCP2 SCRIB SCYL1 SCYL2 SDC1 SDC2 SDC3 SDC4 SDF2L1 SDF4 SDHA SEC22B
SEC23A SEC23B SEC24C SEC31A SEC61A1 SEC61B SEC61G SEC63 SEH1L SEL1L SELENBP1 SENP3 SEPTIN10 SEPTIN11 SEPTIN14 SEPTIN2 SEPTIN7 SEPTIN8 SEPTIN9 SERBP1 SERPINB1 SERPINB6 SERPINB8 SERPINH1 SET
SETD7 SETX SF3A1 SF3A2 SF3A3 SF3B1 SF3B2 SF3B3 SFI1 SFN SFPQ SFT2D2 SFT2D3 SFXN1 SFXN3 SGK3 SGTA SH2D3A SH3BP1 SH3GL2 SH3GL3 SH3GLB1 SH3GLB2 SHB SHC1
SHD SHROOM3 SIAH1 SIAH2 SIGMAR1 SIN3A SIRT1 SKP1 SLC16A1 SLC1A5 SLC25A1 SLC25A10 SLC25A11 SLC25A12 SLC25A13 SLC25A18 SLC25A19 SLC25A21 SLC25A22 SLC25A24 SLC25A3 SLC25A33 SLC25A4 SLC25A5 SLC25A6
SLC2A1 SLC30A9 SLC37A4 SLC39A7 SLC3A2 SLC7A5 SMAD1 SMAD2 SMAD4 SMARCA2 SMARCA4 SMARCA5 SMARCAD1 SMARCB1 SMARCC1 SMARCC2 SMARCD1 SMARCE1 SMC1A SMC2 SMC3 SMC4 SMC6 SMCHD1 SMG1
SMN2 SNAP23 SNAP29 SNAPC4 SNAPIN SNF8 SNPH SNRNP200 SNRNP40 SNRNP70 SNRPA SNRPA1 SNRPD1 SNRPD3 SNRPE SNRPF SNTB2 SNW1 SNX1 SNX12 SNX13 SNX14 SNX15 SNX17 SNX2
SNX27 SNX3 SNX4 SNX5 SNX6 SNX7 SNX8 SNX9 SOCS1 SOCS3 SOCS5 SOCS7 SOX1 SP1 SPC25 SPECC1L SPEN SPRY1 SPTAN1 SPTBN1 SPTLC1 SQOR SRC SREK1 SRI
SRP14 SRP54 SRP68 SRP72 SRPRA SRPRB SRRM1 SRRT SRSF1 SRSF2 SRSF4 SRSF7 SS18L1 SSR1 SSR3 SSR4 SSUH2 ST13 ST13P4 STAB1 STAG1 STAG2 STAM STAMBPL1 STAP2
STARD10 STARD5 STARD7 STAT1 STAT2 STAT4 STAT5A STAT5B STAT6 STEAP3 STIP1 STK24 STK38 STK39 STMN1 STOML2 STRN3 STT3A STUB1 STX12 STX16 STX17 STX18 STX3 STX4
STX5 STX7 STXBP2 STXBP3 SUGT1 SULT2A1 SUMO1 SUMO2 SUMO4 SUN2 SUPT16H SUPT20H SURF4 SUZ12 SV2A SWAP70 SYK SYMPK SYNCRIP SYNE2 SYNGR1 SYNJ2BP TAB2 TAF15 TAF5L
TAGLN2 TALDO1 TANC2 TAOK1 TAOK3 TAP1 TAP2 TARDBP TARS1 TARS2 TBC1D1 TBC1D10B TBC1D15 TBC1D17 TBC1D4 TBC1D9B TBCD TBL1XR1 TCP1 TEC TECR TELO2 TFRC TGFBRAP1 THAP1
THOC2 THRAP3 TIAL1 TIMM10 TIMM13 TIMM23 TIMM50 TIMMDC1 TIRAP TJP1 TJP2 TKFC TLN1 TLN2 TLR4 TM9SF1 TM9SF2 TMED1 TMED10 TMED2 TMEM109 TMEM205 TMEM33 TMOD3 TMPO
TMX1 TNFAIP2 TNFAIP8 TNK1 TNK2 TNPO1 TNPO2 TNPO3 TNS2 TOM1 TOMM22 TOMM70 TP53 TP53BP2 TP53I3 TPM3 TPP1 TPR TPT1 TPX2 TRAF6 TRAFD1 TRAP1 TRAPPC3 TRAPPC4
TRAPPC5 TRIM21 TRIM24 TRIM28 TRIM29 TRIP10 TRIP13 TRMT1L TRRAP TRUB1 TSC1 TSG101 TSHR TSLP TTC1 TTC19 TTC39B TTI1 TUBA1A TUBA1B TUBA1C TUBA4A TUBAL3 TUBB TUBB1
TUBB2A TUBB2B TUBB3 TUBB4A TUBB4B TUBB6 TUBB8 TUBG1 TUBGCP2 TUBGCP3 TUBGCP4 TUFM TWF1 TXLNA TXLNG TXN TYK2 U2AF1 U2AF2 U2SURP UBA1 UBA5 UBA7 UBASH3A UBASH3B
UBB UBC UBE2C UBE2M UBE2N UBE2O UBE2S UBE3C UBL4A UBN1 UBQLN1 UBR1 UBR2 UBXN1 UCHL3 UCHL5 UFL1 UHRF1 ULK3 UMPS UNC45A UNC93B1 UPF1 UPF2 UQCRC1
UQCRC2 URGCP USE1 USH1C USO1 USP10 USP15 USP22 USP24 USP39 USP7 USP8 USP9X VAC14 VAMP3 VAMP7 VAMP8 VAPA VAPB VARS1 VASP VAT1 VAV2 VCP VDAC1
VDAC2 VIM VIPAS39 VPS11 VPS16 VPS18 VPS25 VPS26A VPS28 VPS29 VPS33A VPS33B VPS35 VPS36 VPS37B VPS39 VPS45 VPS4A VPS4B VPS51 VPS52 VRK1 VSNL1 VTA1 VTI1A
WASF2 WASH2P WASHC2A WASHC4 WASHC5 WASL WDFY1 WDFY3 WDR11 WDR18 WDR33 WDR6 WDR77 WLS WRNIP1 XPO1 XPO4 XPO5 XPO7 XPOT XRCC4 XRCC5 XRCC6 XRN2 YBX1
YEATS4 YES1 YIF1A YKT6 YLPM1 YWHAB YWHAE YWHAQ YWHAZ ZBTB7C ZC3HC1 ZFHX3 ZFPL1 ZFPM2 ZFYVE1 ZMPSTE24 ZNF148 ZNF467 ZNF638 ZNG1F ZNRD2 ZW10 ZWILCH ZWINT

Link: http://www.ncbi.nlm.nih.gov/gene/6774
